# type 4 neuropeptide Y receptor binding

Organism: Danio rerio
Source: Gene Ontology annotations
Aspect: molecular function
Evidence codes: IDA direct assay

Binding to a type 4 neuropeptide Y receptor.

Genes annotated directly (1):
- pyyb (peptide YYb): enables, IDA PMID:23508731

Identifier: GO:0031844
Synonyms: pancreatic polypeptide receptor binding
Parent terms: is a neuropeptide Y receptor binding
